Disease: neonatal severe encephalopathy with lactic acidosis and brain abnormalities
Species: Homo sapiens
Database: Alliance of Genome Resources disease annotations
Description: A mitochondrial metabolism disease characterized by onset at birth of progressive encephalopathy with little or no psychomotor development and brain abnormalities, including cerebral atrophy, cysts, and white matter abnormalities, associated with increased serum lactate that has material basis in compound heterozygous mutation in the LIPT2 gene on chromosome 11q13.
Identifier: DOID:0070752
Synonyms: lipoyl transferase 2 deficiency; lipoyltransferase 2 deficiency; LIPT2D; LIPT2-related condition; NELABA
Parent terms: is a autosomal recessive disease; is a mitochondrial metabolism disease; is a brain disease
Evidence codes: IAGP association of genotype and phenotype

Associated genes (1):
- LIPT2 (lipoyl(octanoyl) transferase 2): implicated, IAGP
